primary methylamine oxidase activity
Homo sapiens, Harmonizome dataset GO Molecular Function Annotations 2025

Link: http://amigo.geneontology.org/amigo/term/GO:0008131
Set type: molecular function
Association: gene-molecular function associations from curated gene annotations
Measurement: association by literature curation

Genes (8):
- AOC1 (amine oxidase copper containing 1)
- AOC2 (amine oxidase copper containing 2)
- AOC3 (amine oxidase copper containing 3)
- DAO (D-amino acid oxidase)
- IL4I1 (interleukin 4 induced 1)
- MAOA (monoamine oxidase A)
- MAOB (monoamine oxidase B)
- VCAM1 (vascular cell adhesion molecule 1)
